Organism: Homo sapiens
Source: Harmonizome dataset Pathway Commons Protein-Protein Interactions
Set type: interacting protein
Association: protein-protein associations from low-throughput or high-throughput protein-protein interaction data
Measurement: association by data aggregation

Genes (1585):
EXOSC10, ATP1A4, INTS1, HSP90AB2P, NCAPH, NUSAP1, MGMT, HSPA1L, ACTA1, DDX17, PLS1, AP1B1, PLK1, CAP1, EIF2S1, HEXIM1, HACL2, SRSF2, HNRNPH1, PUM1, CNOT12, PPIL4, PDIA6, SMU1, SMARCE1,
PSMB1, RPS17, ZCCHC3, POGZ, MGME1, U2AF1, CIAO3, RPL6, MAP2K3, NUDT16, HNRNPA0, EIF3I, YTHDF3, HNRNPM, SRSF3, BCLAF1, NUP133, GTF3C2, EHMT1, PRPF40A, PSTPIP2, EBNA1BP2, P4HA1, RBM19, GNL3,
EIF4B, U2SURP, SF3B4, UBE2S, RO60, BLM, MCM3, NDUFA8, SGPL1, NELFE, PTPN14, MAP1S, EEF1A1P5, CFAP410, HSP90AA1, RCOR1, PGM3, ATP2B3, EIF4G2, EHD1, PRPF6, MARS1, RPLP0, H1-10, PARVA,
DDX23, ZNF638, RPS5, GATAD2A, DKC1, FARSA, KHSRP, SEC23A, SART3, TARS1, GTF3C1, SF3B3, LRRK2, ACTR1A, TSLIG2, DDB1, PSMD12, ZFR, CUL1, ERCC3, WRNIP1, RPA3, DNAJA2, PSMB3, NUP107,
EIF3D, COPG1, TANC2, SRP9, ADNP, THAP1, PRPF31, KLC1, VPS51, PARVB, IQGAP1, POLR2C, SRSF7, UBA5, PCNT, NDUFA5, API5, KMT2D, MSH3, PDF, SMARCC2, GCDH, GVINP1, POLA1, APEX1,
YEATS4, EIF3M, VPS52, DARS2, MARK2, ANLN, HMGB2, RPS15A, ZC3H4, SNX12, NIBAN2, GNA14, IKBKG, CDC16, MYO15B, POLR1A, GEMIN5, GNA13, RALY, FAR1, EIF5B, CDKN2AIP, TUBB3, ATL3, PHF3,
PDLIM7, GEMIN6, EIF4A2, SCYL2, PBXIP1, UBE2Q1, RPL35, ATP2A2, CLP1, PSMC5, ANXA7, IKBKB, PABPN1, MAPK1, RPL27A, RPS28, RIF1, HIP1R, SNRPB2, PSMD4, FEN1, TDRD5, LSM12, RPS6KA4, CSDE1,
TRMT61A, GAR1, H1-5, PSMA3, RBM7, NRG1, RPS6KA1, E2F1, CUL3, MPO, FBXW8, CRYBG1, XPO6, ALDH8A1, PRKACB, UBA7, PES1, UBA52, TARDBP, SNRNP70, RPS15, ACSL5, TPX2, AIMP2, KCNAB2,
PSMC6, SFXN1, SIN3A, PRMT1, KTN1, PTBP2, RBM27, POLR2D, VDAC2, IDH3B, PSMD7, ASS1, RBM42, MARCKSL1, CPSF4, COL17A1, SSBP1, RFC5, SOX15, GINS4, PPM1D, NTPCR, RPL15, TCP1, HASPIN,
DDX3X, FAM120A, ATP1A3, CIAO1, EIF4A1, EIF2B3, FAF2, TTK, SUPV3L1, CARD9, RPS14, H2BC13, RFC4, CHI3L1, KIF11, FN1, EXOC5, MSH5, ENAH, CSTF1, RUVBL2, RPL31, HSPA1B, XRCC5, PPP1CA,
ARFIP1, EML4, PTCD3, SRPRA, RBM10, TECR, RPN1, DOCK5, LRPPRC, UCHL5, KIF5A, FIP1L1, NUDT21, USP10, ACTG2, GPS2, ABCF1, RRP12, PELP1, OPLAH, GAPDH, ANAPC1, NSF, RECQL, EXOC1,
MRPS9, TRMT112, RUVBL1, SRSF6, MLKL, IDH1, PEG3, MRPS14, PAICS, YME1L1, DPM3, AP2B1, CHCHD1, RPL14, TUBB4B, INTS8, CAMK2G, RAD21, RBM3, PRIM2, EIF3G, DHX15, ATIC, AIMP1, PRMT5,
RPN2, DNAJA3, NOMO1, SERPINH1, IRAK1, ARHGEF1, ASPH, SLC25A12, H1-4, BCR, MRPS2, YWHAQ, CCNB1, SRRM1, PNO1, DNM2, NR2F6, SAMHD1, CSTF3, CDK3, DNAJC13, SEPTIN2, ACTR1B, SF3A3, MRPS34,
ZWILCH, ACTG1, GALK1, RPS10, IPO5, RAD50, EXOSC4, USP15, SPEN, RAD18, UPF1, SNAPC4, EIF3K, CAT, CLTC, ERLIN1, SNRPD2, MARCKS, PWP1, YWHAB, SNRNP40, SLC1A3, CARS1, PRPF8, MAP7,
CWC15, RPL7, MTREX, POP5, SF3B1, GOLGA2, ATM, PYCR1, EHHADH, KIF2C, NUF2, CYFIP1, EPB41L3, LAD1, THOC1, MTDH, ASF1A, RBM4, WIZ, ZFP91, PURA, APBB1IP, HNRNPLL, SENP3, PUS7,
TBL1XR1, NMT1, CCN1, EEFSEC, LSM3, PSMD11, DOCK2, PLS3, MRPS22, ZC3H15, MORF4L1, ATP6V1A, TJP1, SRP19, THRAP3, NIPBL, EPS8L2, CAMK2D, MYL6B, CCT7, SUPT16H, KDM4A, RPS20, TMEM109, RBM14,
UQCRC2, ACIN1, SLC25A22, FYTTD1, PRKDC, GTPBP4, SLC7A5, DDX20, NEK9, TFG, LDHA, HNRNPK, EIF2S3, SUGT1, TLN2, GTF2I, TMEM214, RBM26, ERCC6L, PSMA5, TAF9, NOP14, HNRNPAB, ILK, DAZAP1,
RNH1, RNF32-DT, RPS9, KIF5B, RPS6, KIF27, XPO7, CCDC88C, FGFBP1, CAVIN1, SREK1, MSH6, DDX41, LSM4, TUBB4A, IARS1, TIAL1, GTF3C5, TUBG1, U2AF2, SEC31B, ABCB7, PKP3, THOC2, IGF2BP3,
PLIN3, KIF2A, HADHB, FANCI, CDC23, HK1, DCTN2, KIF5C, GFPT1, CYFIP2, COPG2, POLR2E, CPNE3, PSMB4, GRK2, HKDC1, DEPDC7, KANSL1, GTF3C4, BRD8, EEF1G, ZC3HAV1, RPL24, IQGAP3, MYC,
PABPC3, RPS4Y2, RPS18, BYSL, MED16, LMAN2, NOP53, EIF3L, RPS2, TSG101, MTHFD1L, LIG1, ARAP1, DDX18, BAZ1A, RACK1, HNRNPA2B1, DYNC1I2, RPL3, TRIP12, TUBB1, NOMO2, EFTUD2, EEF1D, PSMD14,
KIF4A, NPLOC4, RSL1D1, ITGB2, RPS4X, DPM1, EIF2D, USO1, WASF2, KPNA1, RBMX, SMC3, ILF2, MYO9A, ATAD3A, DAP3, PSMC1, LMO7, METTL13, TRIM29, C1QBP, H2AC19, MPG, MRPL12, GOLGB1,
CEPT1, SMC2, CLGN, CTPS1, DRG1, RANGAP1, RPL10A, AQR, GFPT2, S100A10, MYO1F, VPS36, DDX55, STXBP2, HSPD1, GANAB, SMARCAL1, RPP30, MATR3, HIRA, RPS4Y1, ROCK2, TAF12, DIMT1, TPR,
PSME4, ATP5PD, RTCB, CAVIN3, IRS4, PARP1, XRN2, DYNC1LI1, FBL, MRPS11, HNRNPD, SRSF5, ZRANB2, H3-3A, CUL4B, PPP1CB, RING1, ATP5F1C, UFL1, MYO1E, CEP126, MAX, IRF3, WDR33, NSRP1,
CTNND1, ATP2B1, SPATS2L, PKM, SYNE1, BUD23, AFG2B, LRRC47, HAUS7, SHMT2, HARS1, RPS24, HLTF, DOCK1, INTS3, AKAP1, IFI16, BID, TMPO, CDC37, PEG10, ATR, CLSPN, TOP2A, TRIM25,
XRCC4, SLC3A2, PSMD2, LMNA, ALDH2, UNC45A, EIF4G1, NF1, TOE1, TOR1AIP1, USP7, PICALM, POLD2, SNRPE, MED1, SMARCD1, LIMS1, H2BC3, IPO9, HIC2, ATP2B2, TP53, RXRB, FMR1, PPIG,
POLR2A, ZC3H11A, ADD3, RBM22, SFI1, TUFM, SURF4, TNPO2, NOA1, PPP1CC, MAP2K4, PPP6C, AGPAT5, BUB3, PTK2B, ATP2B4, CDC73, SCAMP3, RPS3, DNM1, PHF5A, EEF1B2, INTS6, EIF3B, PBRM1,
EHD4, POLR3A, NAA38, CCND3, ARF6, HSPA9, ATG7, POLR3E, NRDC, HSPA12A, TUBB, HACD3, YWHAE, ATP5PB, CELF1, EP400, PHB1, OTULINL, CCNE1, RNF17, RPS6KA2, G3BP1, SYMPK, MAP4, PTP4A3,
GNAO1, TNPO1, ATP1A2, TRMT1L, LPCAT2, PRPF19, PSMA2, PCNA, SDHA, IQGAP2, NBN, NDUFB4, LRRC8C, ARF4, MAD1L1, XAB2, DNAJC9, CNOT3, SUB1, LSM1, AUH, ARCN1, CELF2, NSUN2, MRPS35,
TMOD3, HNRNPA3, SUCLG1, NONO, CSTF2, USP48, SMARCC1, SARS1, POLR2B, EIPR1, BAG6, RPS23, MTHFD1, DNAJB6, RPS6KA3, RPL10, SEC23B, AKAP8, CNOT11, GNAT3, TBC1D4, LARS1, ANXA11, UBE3C, DCTN1,
LSM7, SNRNP200, CPSF1, SLIT2, DIAPH1, RPS7, GARS1, BRD2, GCN1, ETFA, H1-0, POLK, PLOD1, RIOK1, RBBP5, SNU13, PLEC, YTHDF2, CUL4A, PDHB, ZBTB7C, SNRPD3, ACTN2, PUS1, HSPA8,
HNRNPC, TUBGCP2, EIF2B4, PSPC1, HSPH1, KCTD12, CLINT1, RPS27, PRCC, HELLS, STK24, GNAL, SKP1, NFKB2, AP2M1, RFX5, FANCD2, ZCCHC8, AKAP8L, MAGED2, TXN, RBM12, VPS53, SRSF9, SLC25A4,
YTHDC2, CDC20, TRIM21, FUBP3, BTAF1, LYZ, BABAM2, PCBP1, SNUPN, PTRH2, POLRMT, PRRC2C, PCBP2, ACOT9, ALDH18A1, ACTN3, LDLRAP1, ACOT8, ACLY, ERCC1, MOGS, AP3B1, ADK, TUBB8, NELFB,
LARP4, TUBA1A, SFXN3, GTF2B, SAFB2, FASTKD2, WASHC5, RNPEP, MCM5, TUBGCP4, ATP2A3, NOC3L, STRAP, HNRNPU, RNF2, NUP93, COQ8A, ARGLU1, PFKM, EXOSC5, CNBP, NRF1, PIK3R4, NME4, DHX9,
CACYBP, EIF3E, SRP14, TIMM50, ESYT1, MTHFD2, ZNF326, RPL38, RPL26, DHX16, RARS2, SETX, POLR1C, UHRF1, SF3A1, IPO4, UBE2N, HMGB3, PPP2R1B, EEF2, GNA12, XRCC6, NFIC, LUC7L2, SF3B2,
DDX1, COX6C, RPA2, ESF1, ELMO2, SMARCA2, SRSF1, KARS1, DNAJA1, LRWD1, DIS3, DDX6, GRB2, CKAP5, DDX3Y, WDR77, UBR2, BUB1, GNAI2, SLC25A6, EIF4G3, GTPBP10, CAPRIN1, FDFT1, SRRT,
EXOC2, SMARCAD1, NR2F2, CAND1, CCT4, RPL32, ERI1, BZW2, HNRNPA1, GEMIN4, FYN, RBBP7, SEC61A1, DDX19B, VASP, CHERP, SQOR, SLC25A11, UBN1, ME2, ARFGEF2, ERCC6, SERPINB8, PKN2, NELFCD,
ETF1, DHX8, RAMAC, FKBP8, A1CF, CARD10, NSUN5, MED12, STAG1, PLRG1, PSMD5, KCTD9, PFKP, HSPA6, FAF1, PSMD6, CDK4, ZNF121, CTTN, IDH3A, MAGEA6, LRRC40, COPB1, KPNA4, CKAP4,
MTA3, TSR1, RPLP1, ERGIC3, DDX47, ATAD3C, PRPF4, NCKAP1L, RPS3A, AP1G2, RPS6KB2, UTP14A, PSMD3, CNOT1, AFG2A, CPT1A, TFPI, MRPL48, CCT8, XPOT, AASS, TWF1, LPCAT1, NCAPD2, PTBP1,
PFKL, ORC3, GULP1, PAK4, PHGDH, KNL1, RPS19, TRMT2A, CHD1L, SMAP1, CSK, ERAL1, PSMD13, CEP55, SUN2, OXSR1, SMARCA5, NUFIP2, GUF1, AHNAK, CANX, TSGA10, HSPA5, ACTL6A, DNM3,
PECR, NDC80, AIFM1, SCAF8, TUBA3E, RPSA, BCAS2, TSN, TERF2IP, EPRS1, RPS26, EIF3H, IPO7, SSB, RPL22, KIF21A, TTC27, MYBBP1A, OLA1, NOP16, TOX4, RPL37, GNAI3, CLASP1, SPTLC1,
GRWD1, USP39, FASN, EIF3F, DYNC1H1, RBM45, ATP5F1D, TRAF6, BRIX1, SRPRB, PPP2CB, USP24, CHAF1A, DDX39B, EEF1E1, ATP6V1H, TLN1, MYL1, TUBGCP3, SMN2, SEH1L, RPS11, EXOC7, MCM7, FUBP1,
TAF5L, RPL36A, RFX1, RNMT, ZMPSTE24, UBE2M, SLTM, AHCY, CPSF2, ARHGEF2, PNPLA6, TREX2, DDX19A, ATP6V1B2, RPS25, EXOC4, CCAR1, LSM6, CCNT1, MACF1, RRS1, CDK12, RANBP2, CYRIB, MPHOSPH10,
TRIM28, SCAF11, XPO1, PUM2, EDC4, ERLIN2, HIGD1A, CDC45, KPNA2, ATXN10, LONP1, UBAP2L, EXOSC6, OGDHL, THBS1, DARS1, STAT3, PRRC2A, DSP, ARF5, GATAD2B, DDX5, SCFD2, MYO1C, DPY30,
NUCLEOLIN, LARP4B, CPSF7, HDAC1, CTPS2, NCAPG, GTPBP1, PRKCD, RTRAF, RARS1, TERF2, PSMC3, HSPB1, TRUB1, TAF15, MPP2, PYGB, PLOD3, EWSR1, DPYSL2, PDHA1, RAVER1, GABARAPL2, CHTF18, YARS2,
SPRTN, SFPQ, POLG2, HADHA, PARP4, PSMB5, YBX3, ABL1, DPF2, CDK9, EIF4ENIF1, DOCK8, UBL4A, MED12L, WDR18, IMPDH2, MCM2, RAF1, EEF1A2, SEC63, RPL19, CHD4, PUS7L, SF3B5, IMP3,
NCLN, MRPS18C, OAT, ALAD, ARHGEF7, PRR4, SH3BP1, TSEN2, MRPS27, ATP5MF, SEPTIN7, H1-1, MTFMT, NIBAN1, SNW1, VAT1, POLR3D, RBM17, ILKAP, PRPF3, PSMA4, IKBIP, UBC, MTA2, XRN1,
HSP90AB1, ACTR2, NOB1, ACTB, ATP5F1B, TSLIG3A, TFB2M, UPF2, HNRNPUL1, EMG1, HSP90B1, NCSTN, INTS13, MVP, ARL1, GSPT1, CHLSN, TUBA1C, PTBP3, COBLL1, PSMA1, MYO9B, DUT, ATP1A1, VPS33A,
GTF3C3, TBL2, GSTK1, RFC3, PUF60, NUP37, GRK3, BABAM1, WASF1, ETV6, MMS19, BRD4, CCT2, KPNB1, COPA, LDHB, FBXW7, EIF2B2, TUBAL3, SHOC2, RPL4, COPS5, POLE, QARS, AURKB,
RACGAP1, SRP54, ZNF281, PPT1, SNRPA, NR2C2, DNM1L, DECR1, ACTN1, BRD7, PLAA, TPP1, HEXIM2, H1-2, IPO8, TOP1, HDAC2, MYO1D, RNF130, PPP2R2A, SNRPC, CHD8, MARK3, HSP90AA4P, DDX56,
HSP90AB4P, DIAPH3, TRAP1, NFATC2IP, LUC7L, EEF1A1, SMC1A, LSM14A, TNFAIP2, DIDO1, RPS16, ERH, WDR5, ATXN2L, INTS12, FHOD1, LDHAL6A, SRRM2, LSM2, ELF2, XPO5, CORO7, CDK2AP1, COPE, NCAPD3,
DDX46, RPL13, SLC25A13, VPS35, SMCHD1, SSUH2, PURB, HNRNPL, CSE1L, SLC1A5, POLD4, HNRNPDL, SEPTIN9, SNRPD1, SCCPDH, BZW1, MYO1B, IMMT, CCT3, BUD31, CALML5, OGDH, GMPS, PPP1R10, KDM1A,
PSMC2, MRPS16, RRM1, ALDH1L2, FUS, ANXA2, ANAPC2, RBM15, NCOR2, EIF2B5, RPL27, PDCD6IP, AGBL1, LBR, SDAD1, LAS1L, HMGB1, MDN1, NDUFS2, GART, IGHA1, DDOST, SHC1, SLIRP, RBBP4,
COLGALT1, CAPZA1, MRM1, EIF4A3, ADD1, SRP72, TRRAP, COPS3, NUP160, TAOK1, KIFC1, ASF1B, ALYREF, DDX54, POLR1G, CHD7, YLPM1, RPL11, PAK1, HSP90AA2P, MED4, PYCR3, VRK1, CAPG, LRRC1,
TRIP10, KHDRBS1, HNRNPR, RPS8, CCT5, NDUFS1, KCNAB1, EXOC3, EIF3A, HNRNPH3, RPP38, RASAL3, VCP, MRPS28, SERBP1, UMPS, CWF19L1, SUMO2, NAT1, ARHGAP4, RAE1, ATRX, ZNF787, SLC25A24, VPS33B,
POLR3C, CCT6A, TRMT6, HEATR3, CNOT10, SUMO1, SEC24C, DDX21, LENG9, DYNC1LI2, MAP2K7, LRRC59, IK, CYRIA, ESYT2, IDH3G, NCOR1, DDRGK1, PPA2, ALDH1B1, TRIP13, HSD17B4, PNN, RTCA, RPL12,
XPO4, SSR4, RPL7A, IGF2BP1, NEDD8, MSH2, ABCD1, STAB1, POLDIP3, ELAVL1, TFAM, KIFBP, PSMC4, CAPN2, MRE11, SRSF11, RPL17, PSMA7, EIF2S2, MYL6, TRA2B, PELO, HDLBP, ELP1, ECT2,
ATP5PO, IGKC, RPL23A, MAGEE2, PABPC4, NUP153, SHROOM3, VIM, CHGB, TUBA4A, SLFN5, MORF4L2, RPA1, SND1, SMARCB1, CDK1, ABCE1, CCDC86, SNX2, UTP3, ITPK1, MICU1, PPP2R1A, SUPT5H, HUWE1,
NXF1, ATP5F1A, PRKAG1, LCP1, NDUFS3, BUB1B, C19orf53, PTGES2, SRSF4, SPTBN1, HNRNPUL2, ATAD1, WDR44, SLC25A1, RPL23, BCL7C, RPS12, AARS1, CPSF6, ILF3, SRC, YY1, DMAP1, FXR1, DLST,
RPL21, NOP9, RPS13, DDX50, SLC25A5, LARP1B, LSM14B, TIA1, DDX39A, PABPC1, COPB2, IGF2BP2, SCYL1, HBS1L, MYO5C, DDX52, CPSF3, PTGS2, MRPL11, SRP68, RPLP2, EIF2B1, DDX27, ATP2A1, AFG3L2,
ANAPC7, NUP155, PPFIA1, H4C6, POP1, ARRB1, NOLC1, MRPS23, MRPS7, GSDME, SNRPA1, DDX42, M6PR, ABCF3, LARP1, PSMD1, RPL26L1, IPO13, MAP2K2, IDH2, UBA1, DBR1, EIF4H, TBC1D2, CDC27,
MRPS31, MYH9, ZC3HC1, SUPT4H1, KTI12, ATP4A, RPL18, H1-3, POLR2I, GNB3, RPS21, PAXIP1, CDC5L, POLD3, RBM39, MLH1, COPS6, HPSE, SMC4, CTNNA1, ASCC3, EPB41L2, LIG3, MRPS18B, XRCC1,
VARS1, MCM4, RFC2, MBD3, ACTN4, SLC25A3, DHCR7, DHCR24, EPPK1, CHD3, APEH, VPS4A, RFC1, PCF11, GNAS, MAPKAP1, ARID1A, GTF2E2, WAPL, NUDC, DTYMK, EIF3C, SPTAN1, HTATSF1, SQSTM1,
G3BP2, RPL5, SF3A2, LANCL1, RPL36, CIAO2B, FERMT1, PRKACA, AURKA, NOP56, MCM6, ORC2, MELK, NACC1, RPL8, CIRBP, CHEK1, DUS3L, MRPL9, RPS29, SYNCRIP, SCRIB, HAT1, RNGTT, TSLIG3B,
HNRNPF, POLR2H, STAG2, CNP, CDK2, PRP4K, NAT10, CDC42, NPM1, SART1

Set: POLD1
polymerase (DNA directed), delta 1, catalytic subunit. This gene encodes the 125-kDa catalytic subunit of DNA polymerase delta. DNA polymerase delta possesses both polymerase and 3' to 5' exonuclease activity and plays a critical role in DNA replication and repair. Alternatively spliced transcript variants have been observed for this gene, and a pseudogene of this gene is located on the long arm of chromosome 6. [provided by RefSeq, Mar 2012] (NCBI Entrez Gene Database, 5424)
Link: http://www.ncbi.nlm.nih.gov/gene/5424
